# de novo centriole assembly involved in multi-ciliated epithelial cell differentiation

Organism: Mus musculus
Source: Gene Ontology annotations
Aspect: biological process
Evidence codes: IBA biological aspect of ancestor; IDA direct assay; IMP mutant phenotype; ISO sequence orthology; ISS sequence or structural similarity

Centriole assembly in which a centriole arises de novo by a process involving an electron-dense structure known as a deuterosome, rather than by duplication of an existing centriole, and occurring as part of multi-ciliated epithelial cell differentiation.

Genes annotated directly (5):
- Ccdc78 (coiled-coil domain containing 78): involved in, ISS; ISO
- Cep152 (centrosomal protein 152): involved in, IMP PMID:24240477
- Cep63 (centrosomal protein 63): involved in, IBA
- Deup1 (deuterosome assembly protein 1): involved in, IDA PMID:24240477; IBA
- Plk4 (polo like kinase 4): involved in, IMP PMID:24240477

Identifier: GO:0098535
Synonyms: de novo centriole assembly via deuterosome
Parent terms: is a de novo centriole assembly; part of multi-ciliated epithelial cell differentiation
